Curated Gene Ontology annotations of one organism
Evidence codes: IPI physical interaction

identical protein binding (molecular function, GO:0042802)
- gag-pol (Gag-Pol polyprotein): enables, IPI with UniProtKB:A1Z651 PMID:22804908

Organism: Xenotropic MuLV-related virus VP62
